Organism: Homo sapiens
Source: ChEA3 tissue library, breast
Content: genes co-expressed with the factor in samples of this tissue

Co-expressed genes (300):
ZNF785 CTRC GS1-466O4.5 ZNF733P PHLDB3 ARRB2 DACH2 MRPL51P2 POLR2J2 KRT16P1 RDH13 SPATA31A7 KRTAP4-6 ZNF713 GUSBP8 FERD3L KLF18 CPT1C FAM86GP CTD-2026D20.3 FOXS1 AC004953.1 ACP7 PRSS44P CTD-2021A8.3
OR4F8P XIRP1 OR2A15P KRT16P3 ARHGAP9 AC079325.5 RIN3 RP11-684B2.5 RP3-388M5.8 NUTF2P6 JUND HMGB1P48 UNC93B4 AC097359.2 RP11-7G12.2 UNC93A TFAP2E RP11-455J15.1 RPSAP6 GOLGA8UP MLN GOLGA8G CTC-459F4.7 AL591704.9 RP11-107P7.2
RP11-448N11.1 AC007253.1 SPATA31A6 CRYGA RP11-656A10.1 CST8 AC024082.3 RP11-467P22.5 RP11-346J10.2 ELOCP23 OR4A13P MTCL1P1 RP11-109N23.1 CDRT15P5 VN1R34P HCG19P SLAMF6P1 IGHVII-51-2 OR4C15 CTD-2230M5.3 RP11-104D21.1 EIF4E2P1 RP11-61D1.3 GOLGA8F AC009892.5
RP11-524L6.3 OR4B2P PRSS42P CTB-52I2.3 RP11-101E5.2 RPL7L1P7 CEACAMP1 AC008984.5 SLC2AXP1 CTB-83J4.3 LINC00265-3P IL17A POLD2P1 ARAFP1 CER1 RP11-750I4.2 SMIM23 DUSP12P1 RFPL4AP5 RP11-529O20.2 SSU72L3 KRTAP13-5P PSMA8 TRBV5-8 NPFFR1
CENPVL3 SLC25A1P3 UTF1 CTD-2526L21.2 NUTF2P2 APBA3 RP11-419N10.5 RP13-225O21.5 BRD7P5 TRBV12-2 PRAMEF25 CCNL2P1 AC105052.1 UBL5P3 RP11-612J15.3 RP11-713P14.1 INCA1 RP11-25J3.2 ACTN4P1 EEF1GP6 CTB-47B8.5 RP11-149P14.1 HMGN2P41 INSYN2B OR10G9
RPL7P52 KCNG1 EIF4BP1 NOS2P2 THPO TLCD5 RP11-327P2.7 RP11-983C2.1 RETREG2 FGF22 POLR2J3 AKAP14 RTL3 GRM5 VWA2 SSU72L4 DEFA11P EMX1 HAPLN2 OR52E3P KLF8P1 RP11-524L6.2 RP11-60C6.5 TPMTP4 KIF6
TTC24 CTC-457E21.4 RP11-1152B5.1 BIN2P2 OR1AA1P DEFB135 RPL7P40 RP11-588H23.5 OTOP1 OR5AO1P PRSS45P KNDC1 RP11-241N4.2 RP11-40H20.5 DEFB108C RPL7P61 ATP1A4 OR4C16 RPS10P21 DACT3 USE1 NPM1P28 OPA3 SPDYE7P HNRNPA1P45
VN1R8P CPXCR1 IFNL3P1 CTC-457E21.5 RP11-493E3.2 RP11-98L5.4 APLNR RP11-82K18.2 RP11-526D8.7 CXXC1P1 AC083760.1 IGHV8-51-1 LMBR1L RP1-272E8.2 RPL21P8 KIF26B CACNA1S RP11-451H23.2 ZNF771 DUSP15 ISL1 IFNA17 CTD-2331H12.5 L3MBTL1 OR2J4P
PPP1R2C RP11-1259L22.2 KRT18P60 RBMX2P1 RP5-890O15.3 PTPRVP RP11-701B6.1 ATP5PBP2 RP11-123M21.2 RP11-169D4.3 ANKRD34B RP11-744K17.3 RAB43 CH17-60O17.1 RP11-45P15.2 KIAA1614 TRIM56 ZNF276 RP11-229P13.27 JMJD7-PLA2G4B TIMP4 RP11-185N2.1 GMIP XXBAC-BPGBPG34I8.1 C1orf167
RP11-109N23.6 NTF6G RP11-107P7.6 SEPHS2P1 HNRNPA3P13 ARL2BPP4 RP11-795H16.2 RP11-136I13.2 CTD-3116E22.6 RP11-290L7.5 RP11-515E23.1 C2orf81 RP3-449O17.1 DMWD RP5-849H19.2 PLEKHG2 PAICSP5 DDX51 ELK1 HCFC2P1 RP4-701O16.5 RPS15AP34 PLA2G4D CCDC158 LPA
DCDC2C PPP6R1 PROSER3 OPRL1 AC093698.1 RP11-272L13.2 RPLP0P11 ZNF142 KCNA7 BICRA RP11-613E4.5 RP11-429H5.1 RBMXP2 KCNJ5 HEXIM1 RP11-706C16.13 RP11-132J14.3 RP11-134L4.2 CLEC16A RP11-346J10.3 CTD-2325K12.1 RP11-476B13.2 FDPSP5 ADAM20 SLC25A1P1
RP11-286N22.8 IGHV3-52 TRPV1 TUB IGHV3-50 CATSPERG NAT8 QPCTL DRD2 MTND1P22 RIMBP2 TMPRSS11BNL SLC2A5 KLF17P1 RP11-192H23.4 CA5A FOXN1 SAP18P1 LRRC36 GPR146 RP11-483E23.4 VN1R9P LRRC74BNL FRMD1 RP11-144A16.3

Transcription factor: MNT (MAX network transcriptional repressor)
